metathoracic leg tarsal taste bristle 4s
Drosophila melanogaster, Alliance of Genome Resources curated wild-type expression

Short taste bristle of tarsal segment 4 of the metathoracic leg. It is located distally on the ventral tarsal segment 4. One is found on the medial side of the leg and one on the lateral side.

Identifier: FBbt:00048205
Parent terms: is a metathoracic leg tarsal taste bristle; part of tarsal segment 4

Genes expressed here (1):
- Obp57e (Odorant-binding protein 57e): (adult stage, in situ reporter) PMID:20637846
